# RPMI-8402

Organism: Homo sapiens
Source: Harmonizome dataset Sanger Dependency Map Cancer Cell Line Proteomics
Set type: cell line
Association: gene-cell line associations by differential expression of genes across cell lines
Measurement: protein expression by mass spectrometry

cell line derived from T-Lymphoblastic Leukemia Tumour (Cell Model Passports, SIDM00403)

Higher abundance (100):
- MSH2 (mutS homolog 2)
- UBE2D3 (ubiquitin conjugating enzyme E2 D3)
- SS18L2 (SS18 like 2)
- HNRNPD (heterogeneous nuclear ribonucleoprotein D)
- AURKB (aurora kinase B)
- MSH6 (mutS homolog 6)
- ASH2L (ASH2 like, histone lysine methyltransferase complex subunit)
- INPP5F (inositol polyphosphate-5-phosphatase F)
- IFT88 (intraflagellar transport 88)
- CBFB (core-binding factor subunit beta)
- CD47 (CD47 molecule)
- SMARCB1 (SWI/SNF related BAF chromatin remodeling complex subunit B1)
- NLGN1 (neuroligin 1)
- ADH5 (alcohol dehydrogenase 5 (class III), chi polypeptide)
- ETV6 (ETS variant transcription factor 6)
- TADA3 (transcriptional adaptor 3)
- STK26 (serine/threonine kinase 26)
- ACTL6A (actin like 6A)
- SMC2 (structural maintenance of chromosomes 2)
- PRTFDC1 (phosphoribosyl transferase domain containing 1)
- EIF1 (eukaryotic translation initiation factor 1)
- TOP2A (DNA topoisomerase II alpha)
- UHRF1 (ubiquitin like with PHD and ring finger domains 1)
- WFIKKN2 (WAP, follistatin/kazal, immunoglobulin, kunitz and netrin domain containing 2)
- TMPO (thymopoietin)
- DNM3 (dynamin 3)
- HNRNPK (heterogeneous nuclear ribonucleoprotein K)
- OXSR1 (oxidative stress responsive kinase 1)
- RUNX1 (RUNX family transcription factor 1)
- DDX5 (DEAD-box helicase 5)
- C12orf57 (chromosome 12 open reading frame 57)
- WRNIP1 (WRN helicase interacting protein 1)
- SLBP (stem-loop histone mRNA binding protein)
- ZGPAT (zinc finger CCCH-type and G-patch domain containing)
- SRP9 (signal recognition particle 9)
- ENOPH1 (enolase-phosphatase 1)
- DPY30 (dpy-30 histone methyltransferase complex regulatory subunit)
- MTA2 (metastasis associated 1 family member 2)
- CGGBP1 (CGG triplet repeat binding protein 1)
- CDCA8 (cell division cycle associated 8)
- PCBP3 (poly(rC) binding protein 3)
- DTL (denticleless E3 ubiquitin protein ligase adapter)
- MPP1 (MAGUK p55 scaffold protein 1)
- TMSB4X (thymosin beta 4 X-linked)
- MED30 (mediator complex subunit 30)
- CDK1 (cyclin dependent kinase 1)
- PSME1 (proteasome activator subunit 1)
- MCM7 (minichromosome maintenance complex component 7)
- ZNF644 (zinc finger protein 644)
- UBE2T (ubiquitin conjugating enzyme E2 T)
- PDS5A (PDS5 cohesin associated factor A)
- ANP32B (acidic nuclear phosphoprotein 32 family member B)
- USP7 (ubiquitin specific peptidase 7)
- GIMAP5 (GTPase, IMAP family member 5)
- RFC2 (replication factor C subunit 2)
- GIMAP7 (GTPase, IMAP family member 7)
- NIBAN2 (niban apoptosis regulator 2)
- PAPSS1 (3'-phosphoadenosine 5'-phosphosulfate synthase 1)
- RNF168 (ring finger protein 168)
- MCM5 (minichromosome maintenance complex component 5)
- CDK6 (cyclin dependent kinase 6)
- TIPE3 (TNF alpha induced protein 8 like 3)
- TIA1 (TIA1 cytotoxic granule associated RNA binding protein)
- UBL5 (ubiquitin like 5)
- CAT (catalase)
- APIP (APAF1 interacting protein)
- BDH2 (3-hydroxybutyrate dehydrogenase 2)
- HCFC1 (host cell factor C1)
- LOC105369747 (uncharacterized LOC105369747)
- PPIH (peptidylprolyl isomerase H)
- UCP1 (uncoupling protein 1)
- LCK (LCK proto-oncogene, Src family tyrosine kinase)
- POLR3E (RNA polymerase III subunit E)
- MYO18A (myosin XVIIIA)
- RBBP4 (RB binding protein 4, chromatin remodeling factor)
- TEX2 (testis expressed 2)
- MCM2 (minichromosome maintenance complex component 2)
- NOTCH1 (notch receptor 1)
- CCAR2 (cell cycle and apoptosis regulator 2)
- HMGB2 (high mobility group box 2)
- KIF2C (kinesin family member 2C)
- DNAJA1 (DnaJ heat shock protein family (Hsp40) member A1)
- GIMAP1 (GTPase, IMAP family member 1)
- CTNNBL1 (catenin beta like 1)
- SERPINB1 (serpin family B member 1)
- TFRC (transferrin receptor)
- NCAPD2 (non-SMC condensin I complex subunit D2)
- NCAPG (non-SMC condensin I complex subunit G)
- SMC4 (structural maintenance of chromosomes 4)
- ADA (adenosine deaminase)
- DDX6 (DEAD-box helicase 6)
- USP11 (ubiquitin specific peptidase 11)
- COQ6 (coenzyme Q6, monooxygenase)
- GTF3C5 (general transcription factor IIIC subunit 5)
- PTP4A1 (protein tyrosine phosphatase 4A1)
- PNRC1 (proline rich nuclear receptor coactivator 1)
- EML6 (EMAP like 6)
- ZAP70 (zeta chain of T cell receptor associated protein kinase 70)
- UBE2C (ubiquitin conjugating enzyme E2 C)
- STAG2 (STAG2 cohesin complex component)

Lower abundance (100):
- ADAM17 (ADAM metallopeptidase domain 17)
- ALDH2 (aldehyde dehydrogenase 2 family member)
- ALG5 (ALG5 dolichyl-phosphate beta-glucosyltransferase)
- ARHGAP12 (Rho GTPase activating protein 12)
- ATP1A2 (ATPase Na+/K+ transporting subunit alpha 2)
- ATP2B1 (ATPase plasma membrane Ca2+ transporting 1)
- AVL9 (AVL9 cell migration associated)
- BAK1 (BCL2 antagonist/killer 1)
- BCS1L (BCS1 ubiquinol-cytochrome c reductase complex chaperone)
- BLOC1S2 (biogenesis of lysosomal organelles complex 1 subunit 2)
- BRINP2 (BMP/retinoic acid inducible neural specific 2)
- CD9 (CD9 molecule)
- CDKL5 (cyclin dependent kinase like 5)
- CMIP (c-Maf inducing protein)
- COG8 (component of oligomeric golgi complex 8)
- COL5A2 (collagen type V alpha 2 chain)
- CRYL1 (crystallin lambda 1)
- DAGLB (diacylglycerol lipase beta)
- DDRGK1 (DDRGK domain containing 1)
- DDX31 (DEAD-box helicase 31)
- DHTKD1 (dehydrogenase E1 and transketolase domain containing 1)
- DLST (dihydrolipoamide S-succinyltransferase)
- DPY19L1 (dpy-19 like C-mannosyltransferase 1)
- EFL1 (elongation factor like GTPase 1)
- GADD45GIP1 (GADD45G interacting protein 1)
- GGCX (gamma-glutamyl carboxylase)
- GPCPD1 (glycerophosphocholine phosphodiesterase 1)
- GRK6 (G protein-coupled receptor kinase 6)
- GTPBP10 (GTP binding protein 10)
- HABP4 (hyaluronan binding protein 4)
- HMOX2 (heme oxygenase 2)
- HPS6 (HPS6 biogenesis of lysosomal organelles complex 2 subunit 3)
- IGF2BP2 (insulin like growth factor 2 mRNA binding protein 2)
- JADE1 (jade family PHD finger 1)
- KRT77 (keratin 77)
- LAD1 (ladinin 1)
- LMF2 (lipase maturation factor 2)
- LPCAT4 (lysophosphatidylcholine acyltransferase 4)
- MCCC2 (methylcrotonyl-CoA carboxylase subunit 2)
- MINK1 (misshapen like kinase 1)
- MLST8 (MTOR associated protein MLST8)
- MPPE1 (metallophosphoesterase 1)
- MROH6 (maestro heat like repeat family member 6)
- MRPL13 (mitochondrial ribosomal protein L13)
- MRPL18 (mitochondrial ribosomal protein L18)
- MRPL2 (mitochondrial ribosomal protein L2)
- MRPL21 (mitochondrial ribosomal protein L21)
- MRPL22 (mitochondrial ribosomal protein L22)
- MRPL27 (mitochondrial ribosomal protein L27)
- MRPL28 (mitochondrial ribosomal protein L28)
- MRPL30 (mitochondrial ribosomal protein L30)
- MRPL34 (mitochondrial ribosomal protein L34)
- MRPL4 (mitochondrial ribosomal protein L4)
- MRPL45 (mitochondrial ribosomal protein L45)
- MRPL55 (mitochondrial ribosomal protein L55)
- MRPL9 (mitochondrial ribosomal protein L9)
- MRPS10 (mitochondrial ribosomal protein S10)
- MRPS18A (mitochondrial ribosomal protein S18A)
- MYO5B (myosin VB)
- NDUFB1 (NADH:ubiquinone oxidoreductase subunit B1)
- NLRP1 (NLR family pyrin domain containing 1)
- NUCB1 (nucleobindin 1)
- PEX16 (peroxisomal biogenesis factor 16)
- PEX3 (peroxisomal biogenesis factor 3)
- PITPNM1 (phosphatidylinositol transfer protein membrane associated 1)
- POLR3B (RNA polymerase III subunit B)
- POR (cytochrome p450 oxidoreductase)
- PYCR1 (pyrroline-5-carboxylate reductase 1)
- PYGL (glycogen phosphorylase L)
- RGS22 (regulator of G protein signaling 22)
- RMDN3 (regulator of microtubule dynamics 3)
- SBDS (SBDS ribosome maturation factor)
- SCEL (sciellin)
- SCO2 (synthesis of cytochrome C oxidase 2)
- SEC11A (SEC11 homolog A, signal peptidase complex subunit)
- SEL1L (SEL1L adaptor subunit of SYVN1 ubiquitin ligase)
- SGPL1 (sphingosine-1-phosphate lyase 1)
- SLC12A9 (solute carrier family 12 member 9)
- SLC25A4 (solute carrier family 25 member 4)
- SLC35B2 (solute carrier family 35 member B2)
- SMARCA2 (SWI/SNF related BAF chromatin remodeling complex subunit ATPase 2)
- SPINT2 (serine peptidase inhibitor, Kunitz type 2)
- SPRYD4 (SPRY domain containing 4)
- ST14 (ST14 transmembrane serine protease matriptase)
- STUB1 (STIP1 homology and U-box containing protein 1)
- SYVN1 (synoviolin 1)
- TAOK1 (TAO kinase 1)
- TAOK2 (TAO kinase 2)
- TIMM21 (translocase of inner mitochondrial membrane 21)
- TMUB1 (transmembrane and ubiquitin like domain containing 1)
- TST (thiosulfate sulfurtransferase)
- TTC7A (tetratricopeptide repeat domain 7A)
- TWSG1 (twisted gastrulation BMP signaling modulator 1)
- UBLCP1 (ubiquitin like domain containing CTD phosphatase 1)
- USP37 (ubiquitin specific peptidase 37)
- UXS1 (UDP-glucuronate decarboxylase 1)
- VMA22 (vacuolar ATPase assembly factor VMA22)
- VPS37C (VPS37C subunit of ESCRT-I)
- WDR55 (WD repeat domain 55)
- XYLT1 (xylosyltransferase 1)

Link: https://cellmodelpassports.sanger.ac.uk/passports/SIDM00403
